Transcription factor: ZNF91 (zinc finger protein 91)
Species: Homo sapiens
Database: ChEA3 tissue library, adipose
Content: genes co-expressed with the factor in samples of this tissue

Co-expressed genes (300):
ALMS1, SHPRH, BDP1, CPLANE1, KMT2C, ZNF782, ZNF407, AKAP9, BRD10, USF3, BAZ2B, HELZ, RP11-536C10.3, CEP350, RP11-9J18.1, TET1, CCDC169, ASH1L, MBD5, POTEC, ADAM32, NFIA, UTRN, FBXO15, PHF3,
RP11-386I23.1, SMAD2, CHD9, ZNF471, EYS, LPP, NOPCHAP1, VPS13B, ZNF493, DDHD1, TPH2, ZNF814, ZBTB37, FBXL20, ZNF708, KIAA0825, MPV17L, MYCBP2, RP1-76C18.1, ERVW-1, XRCC2, ZNF264, RP11-124L9.2, CCDC171, RP11-454F8.2,
CCDC30, ACSM2A, ANKRD36B, ATAD2B, CNOT4, AGO3, FCRL5, TIGD1, ZNF141, BPTF, RP11-15J10.8, EPPIN, SPINK9, RDH16, NRDE2, ZNF480, CTD-2554C21.2, TULP4, RP11-274B21.1, SLC60A2, CHP2, ZNF429, TUT4, SRD5A1, MED13,
MTRFR, APLF, MLH3, HERC1, KMT2A, ZNF562, PCM1, KDM5A, NBEAL1, TCAF2, NF1, ZNF737, NOTCH2NLA, AAK1, EFCAB6, AC073333.1, SYNE2, SLFN12L, ALG11, CCDC122, ACSBG1, ZNF292, ZNF233, HOOK3, IGFL4,
KCNV1, ZNF236, CCDC144BP, RP11-749H20.3, GADL1, LDHAL6CP, MAK, SPATA6L, ZNF714, CHD6, MYLK3, TSEN2, VPS13D, RLIMP1, PATE4, ANKRD17, ATF7IP, PCDHB13, ATP10B, AC008072.1, MTPAP, SPDYE16, WDFY3, AKR1B15, RP11-288K12.1,
CCDC7, DDX3P1, C4BPB, CSMD3, VPS13C, RP11-484L7.2, PDE6A, SCAPER, STK3, INO80C, SMG1, CYP46A1, EFCAB5, CFL1P1, CTCFL, DPY19L2P2, PCDHGA8, REST, ERCC6L2, RPAP2, CCDC144A, CFAP69, TRIP11, RP11-646I6.3, PCDH9,
GLB1L3, PLEKHA5, LHFPL5, ZNF808, HECTD4, ZEB2, ZNF670-ZNF695, BLTP1, FBXL2, TTC34, BIRC6, HTN1, MDM4, ESR2, INTU, TET2, CCDC90B, KIF1B, TEX9, AP000769.1, BOD1L1, KANSL1, CCSER1, CDR1, CYP3A5,
CRYBG3, DIP2C-AS1, CDC42BPA, CCDC141, ZBED6, GOLGB1, SLC22A25, ZFHX4, UGT1A1, GALR1, SERPINA10, MAP3K13, REDIC1, NCOR1, ZNF442, MCM9, SMG1P3, RP11-203I2.2, FGF13, CLOCK, PCBD2, ZNF347, SPG11, IQCF3, CAPS2,
ABCA6, RREB1, PRDM5, APC, POU5F2, CLASP2, AK9, HMBOX1, CBX5, MAGI2, GIGYF2, RALGAPA1, BCAS3, PHC3, DDX18P1, REL, ASB3, MACF1, DLEU1, ANKRD26, ANKRD20A19P, ZNF208, BRWD1, QSER1, TOR1AIP2,
DMXL1, NIPBL, C12orf60, CLASP1, POTEI, ZNF585B, PTPRS, MIA3, SPATA31G1, RP11-455G16.1, SFT2D2, SAR1B, CFAP251, ZNF595, SZT2, ZNF675, ITPR2, KYNU, TAS2R30, TSPAN19, CYP20A1, ZNF609, TTN, TRAPPC3L, CLN5,
LRIG2, ARL17B, CDK12, SCAI, ASB4, ACSM2B, KIAA2012, ZNF587B, RP11-10O17.1, ZNF280D, USP34, DMD, EP300, RP11-453N18.1, TECRL, TMEM236, ARID1B, CYB5R4, ZNF660, SHISA9, PGBD2, CEACAM8, ZNF81, KIAA0586, RELL1,
MCPH1, GAB1, DST, RP11-162G10.1, SHOC1, PEAK1, EFHC1, SEC14L6, ZNF611, RIF1, AFG2A, MKRN5P, MAML2, INO80D, RBMS3, ABI2, RP11-188C12.2, B4GALNT2, PRRC2C, LYST, IRGQ, HIPK2, DNAH7, NPAT, AC005477.1
